Organism: Caenorhabditis elegans
Source: WormEnrichr library Coexpression Predicted GO Biological Process 2018
Set type: genes predicted for the term from their co-expression with genes already linked to it

Genes (104):
- C28F5.4 (pseudo)
- cpb-1 (Cytoplasmic polyadenylation element-binding protein 1)
- samp-1 (Transmembrane protein 201 homolog)
- zipt-11 (Zinc transporter ZIP11)
- ced-4 (Cell death protein 4)
- acdh-8 (medium-chain acyl-CoA dehydrogenase)
- ant-1.3 (ADP/ATP translocase)
- swd-2.2 (WD_REPEATS_REGION domain-containing protein)
- C56A3.8 (Phosphatidylinositol 4-kinase type 2)
- cope-1 (Coatomer subunit epsilon)
- pck-3 (phosphoenolpyruvate carboxykinase (GTP))
- ccz-1 (Vacuolar fusion protein CCZ1 homolog)
- ttbk-8.2 (non-specific serine/threonine protein kinase)
- ztf-3 (C2H2-type domain-containing protein)
- gck-2 (Mitogen-activated protein kinase kinase kinase kinase)
- mex-5 (Zinc finger protein mex-5)
- zipt-7.1 (Zinc transporter zipt-7.1)
- pos-1 (RNA-binding protein pos-1)
- frk-1 (Fer-related kinase 1)
- kin-21 (Tyrosine-protein kinase)
- atx-3 (Ataxin-3 homolog)
- nfyc-1 (Nuclear transcription factor Y subunit nfyc-1)
- D2024.1 (Protein kinase domain-containing protein)
- rpt-1 (26S proteasome regulatory subunit 7)
- spe-5 (V-type proton ATPase subunit B 2)
- T11F8.4 (non-specific serine/threonine protein kinase)
- cki-2 (Cyclin-dependent kinase inhibitor domain-containing protein)
- cutc-1 (Copper homeostasis protein cutC homolog)
- F23C8.8 (Protein kinase domain-containing protein)
- cogc-5 (Conserved oligomeric Golgi complex subunit 5)
- Y52D5A.2 (Tyrosine-protein kinase)
- fer-1 (C2 domain-containing protein;Sperm vesicle fusion protein fer-1)
- swt-4 (Sugar transporter SWEET)
- B0524.2 (PNPLA domain-containing protein)
- T25B9.4 (Tyrosine-protein kinase)
- dvc-1 (DNA-dependent metalloprotease dvc-1)
- snf-2 (Transporter)
- T12C9.7 (CYCLIN domain-containing protein;Cyclin-like domain-containing protein)
- nstp-10 (GDP-fucose transporter;Sugar phosphate transporter domain-containing protein)
- catp-4 (Sodium/potassium-transporting ATPase subunit alpha)
- F56F4.3 (Sodium-dependent dopamine transporter)
- gld-3 (Defective in germ line development protein 3)
- srdf-3 (Polyprenal reductase)
- Y69E1A.3 (Tyrosine-protein kinase)
- F25F2.1 (Protein kinase domain-containing protein)
- Y116A8C.24 (Tyrosine-protein kinase)
- cyb-2.2 (Cyclin N-terminal domain-containing protein)
- C33A11.2 (Aa_trans domain-containing protein)
- spn-4 (RRM domain-containing protein)
- fsn-1 (F-box/SPRY domain-containing protein 1)
- snf-10 (Transporter)
- Y106G6E.1 (Protein kinase domain-containing protein)
- trpp-6 (Trafficking protein particle complex subunit 6B)
- rad-51 (DNA repair protein RAD51 homolog)
- spe-41 (Transient receptor ion channel domain-containing protein)
- ttbk-8.1 (non-specific serine/threonine protein kinase)
- fem-3 (Sex-determination protein fem-3)
- meg-1 (Protein meg-1)
- unc-69 (Short coiled-coil protein;Short coiled-coil protein homolog)
- wht-6 (ABC transporter domain-containing protein)
- H05L14.1 (Protein kinase domain-containing protein)
- pptr-2 (Serine/threonine protein phosphatase 2A regulatory subunit)
- C04B4.2 (EF-hand domain-containing protein)
- air-1 (Aurora kinase)
- T25B9.5 (Tyrosine-protein kinase)
- alg-3 (Argonaute (plant)-Like Gene)
- gsp-3 (Serine/threonine-protein phosphatase PP1-gamma)
- cyk-4 (Rac GTPase-activating protein 1)
- sel-11 (E3 ubiquitin-protein ligase hrd-1)
- spe-55 (Protein kinase domain-containing protein)
- kin-5 (Tyrosine-protein kinase)
- spe-6 (Serine/threonine-protein kinase spe-6)
- snf-5 (Sodium-dependent transporter snf-5)
- C02G6.2 (Insulin-degrading enzyme)
- sqv-7 (UDP-sugar transporter sqv-7)
- aph-1 (Gamma-secretase subunit aph-1)
- kmo-2 (FAD-binding domain-containing protein)
- scrm-7 (Phospholipid scramblase)
- lag-1 (Suppressor of hairless protein homolog)
- wht-5 (ABC transporter domain-containing protein)
- noca-1 (Non-centrosomal microtubule array protein 1)
- zif-1 (Zinc finger-interacting factor 1)
- tbp-1 (TATA-box-binding protein)
- kin-26 (Tyrosine-protein kinase)
- usp-46 (Ubiquitin carboxyl-terminal hydrolase 46)
- alg-4 (Putative protein tag-76)
- F59A6.4 (Protein kinase domain-containing protein)
- M7.7 (Protein kinase domain-containing protein)
- wht-8 (ABC transporter domain-containing protein)
- C34D4.4 (putative Golgi apparatus membrane protein-like protein C34D4.4)
- T21G5.1 (Tyrosine-protein kinase)
- spe-15 (Myosin VI cargo binding domain-containing protein;Myosin motor domain-containing protein)
- cpna-3 (VWFA domain-containing protein)
- meg-2 (Protein meg-2)
- F57B9.8 (Tyrosine-protein kinase)
- tdpt-1 (5'-tyrosyl-DNA phosphodiesterase)
- mex-6 (Zinc finger protein mex-6)
- wht-4 (ABC transporter domain-containing protein)
- F26A1.3 (non-specific serine/threonine protein kinase)
- cic-1 (Cyclin-C)
- F33D11.7 (Protein kinase domain-containing protein)
- ntp-1 (Nucleoside-triphosphatase ntp-1)
- nkb-2 (Sodium/potassium-transporting ATPase subunit beta)
- puf-6 (Pumilio domain-containing protein 6)

Gene set: protein targeting to membrane (GO:0006612)
